Organism: Rattus norvegicus
Source: Alliance of Genome Resources disease annotations
Evidence codes: IEA electronic annotation

Associated genes (1):
- Smad2 (SMAD family member 2): implicated via orthology, IEA based on SMAD2 (Hsa)

Disease: Loeys-Dietz syndrome 6
A Loeys-Dietz syndrome characterized by aortic/arterial aneurysm and dissection in association with connective tissue findings that has material basis in heterozygous mutation in the SMAD2 gene (601366) on chromosome 18q21.
Identifier: DOID:0060964
Synonyms: LDS6
Parent terms: is a Loeys-Dietz syndrome
